Organism: Homo sapiens
Source: Harmonizome dataset GeneRIF Biological Term Annotations
Set type: biological term
Association: gene-biological term associations from literature-supported statements describing functions of genes
Measurement: association by literature curation

Genes (22):
- ABCB1 (ATP binding cassette subfamily B member 1)
- APOE (apolipoprotein E)
- BCL6 (BCL6 transcription repressor)
- C9orf72 (C9orf72-SMCR8 complex subunit)
- CLCN4 (Cl-/H+ antiporter 4)
- CREBBP (CREB binding lysine acetyltransferase)
- DOK7 (docking protein 7)
- DRD1 (dopamine receptor D1)
- ERBB2 (erb-b2 receptor tyrosine kinase 2)
- GJB2 (gap junction protein beta 2)
- GK (glycerol kinase)
- HNF1A (HNF1 homeobox A)
- IL6 (interleukin 6)
- IMPDH2 (inosine monophosphate dehydrogenase 2)
- KIT (KIT proto-oncogene, receptor tyrosine kinase)
- MC4R (melanocortin 4 receptor)
- NF1 (neurofibromin 1)
- POLG (DNA polymerase gamma, catalytic subunit)
- SLC6A4 (solute carrier family 6 member 4)
- SLC6A8 (solute carrier family 6 member 8)
- TNF (tumor necrosis factor)
- TP63 (tumor protein p63)

Gene set: difficulties
